GO term: L-glutamate dehydrogenase (NAD+) activity
Species: Gallus gallus
Database: Gene Ontology annotations
Description: Catalysis of the reaction: L-glutamate + NAD+ + H2O = 2-oxoglutarate + NH4+ + NADH + H+.
Identifier: GO:0004352
Parent terms: is a L-glutamate dehydrogenase [NAD(P)+] activity
Aspect: molecular function
Evidence codes: IBA biological aspect of ancestor; IEA electronic annotation; ISS sequence or structural similarity

Genes annotated directly (1):
- GLUD2 (glutamate dehydrogenase 2): enables, IBA; IEA; ISS
